Organism: Homo sapiens
Source: Harmonizome dataset GO Molecular Function Annotations 2015
Set type: molecular function

Genes (56):
A1CF, ACTN1, ADARB2, AGO1, AGO2, AGO3, AGO4, APTX, CLTC, DDX1, DDX21, DDX60, DGCR8, DHX15, DHX30, DHX36, DHX58, DICER1, DUS2, EIF2AK2, EIF4A1, ELAVL1, HSP90AB1, HSPD1, IFIH1,
ILF2, ILF3, LRRFIP1, LSM14A, MBNL1, MSN, MTDH, MYH4, OAS1, OAS2, OAS3, OASL, PRKRA, PRKRIP1, RFTN1, RIGI, SLC3A2, STAU1, STAU2, STRBP, SUPV3L1, TARBP2, TFRC, TLR3, TLR7,
TLR8, TUBA1B, TUBB4B, VIM, YRDC, ZNF346

Set: double-stranded rna binding
Interacting selectively and non-covalently with double-stranded RNA. (Gene Ontology, GO_0003725)
Link: http://amigo.geneontology.org/amigo/term/GO:0003725
